Organism: Homo sapiens
Source: miEAA, miRPathDB GO Cellular component mature

microRNAs (25):
hsa-miR-103a-3p hsa-miR-106b-5p hsa-miR-1229-3p hsa-miR-149-5p hsa-miR-15a-5p hsa-miR-15b-5p hsa-miR-16-5p hsa-miR-17-5p hsa-miR-192-5p hsa-miR-193b-3p hsa-miR-195-5p hsa-miR-20a-5p hsa-miR-20b-5p hsa-miR-215-5p hsa-miR-222-3p hsa-miR-301a-3p hsa-miR-3148 hsa-miR-3162-3p hsa-miR-378a-3p hsa-miR-4468 hsa-miR-519a-3p hsa-miR-519b-3p hsa-miR-519c-3p hsa-miR-519d-3p hsa-miR-548c-3p

microRNA set: centrosome
